Organism: Caenorhabditis elegans
Source: WormBase anatomy annotations

Genes expressed here (6):
- egl-18 (Putative transcription factor egl-18): WBPaper00004833
- elt-6 (Transcription factor elt-6): WBPaper00040986; WBPaper00004833
- hcp-3 (Histone H3-like centromeric protein hcp-3): uncertain, WBPaper00005281
- hlh-2 (Helix-loop-helix protein hlh-2): WBPaper00002826
- pes-1 (Forkhead box protein pes-1): WBPaper00001926
- ten-1 (EGF-like domain-containing protein;Teneurin-1;Tox-GHH domain-containing protein): WBPaper00025239

Genes expressed here: WBPaper00040986 (26):
attf-4, C25D7.10, cdc-5L, ceh-21, ceh-36, ceh-41, cnd-1, dhhc-10, die-1, eef-1A.1, egl-27, F21D5.9, glp-1, hlh-3, lin-26, madf-10, moe-3, myrf-2, nfyb-1, pbrm-1, R144.3, sdz-38, sma-9, sup-37, swsn-7,
zip-8

Structure: ABprpaaaa
embryonic cell
Identifier: WBbt:0006278
Parent terms: is a embryonic cell
